Organism: Xenopus laevis
Source: Gene Ontology annotations
Aspect: molecular function
Evidence codes: IEA electronic annotation

Genes annotated directly: enables, IEA (30):
sema3d.L, sema3c.S, sema6a.S, sema6c.S, sema3b.S, sema3f.L, sema4c.S, sema3a.L, sema4g.S, sema3b.L, sema4g.L, sema6a.L, sema4b.S, sema5b.L, sema3c.L, sema4d.L, sema4c.L, sema3fl.L, sema3a.S, sema5b.S, sema6b.L, sema6b.S, sema3f.S, sema3fl.S, sema3d.S,
sema4a.S, sema6c.L, sema3e.S, sema4d.S, sema4b.L

GO term: semaphorin receptor binding
Binding to a semaphorin receptor.
Identifier: GO:0030215
Parent terms: is a signaling receptor binding
